Organism: Mus musculus
Source: miEAA, miRWalk GO mature

microRNAs (7):
mmu-miR-182-5p, mmu-miR-7b-5p, mmu-miR-758-3p, mmu-miR-124-3p, mmu-miR-130a-3p, mmu-miR-181a-5p, mmu-miR-223-3p

microRNA set: GO0003148 outflow tract septum morphogenesis
